Phenotype: Abnormal fundus fluorescein angiography
Species: Homo sapiens
Database: Human Phenotype Ontology gene annotations
Description: An abnormality observed by retinal fluorescein angiography, which involves the intravenous injection of fluorescein dye followed by fluorescent imaging of the fundus immediately after injection and for up to ten minutes thereafter. It can be used to study various retinal abnormalities including especially anomalies of the choroidal and retinal circulation.
Identifier: HP:0030604
Parent terms: is a Abnormal posterior segment imaging
Child terms with annotated genes: Dark choroid (2)

Genes in whose patients this phenotype was looked for and not seen (1):
- RP1L1 (RP1 like 1): occult macular dystrophy (OMIM:613587, 0/16)

Further genes annotated to more specific terms (2):
- ABCA4 (ATP binding cassette subfamily A member 4)
- PRPH2 (peripherin 2)
